Relations of Homo sapiens SLC16A10 in MSigDB transcription factor motif sets, through Pathway Commons

SLC16A10 has its expression controlled by PAX4.